Organism: Rattus norvegicus
Source: Gene Ontology annotations
Aspect: biological process
Evidence codes: IBA biological aspect of ancestor; IEA electronic annotation; ISO sequence orthology; ISS sequence or structural similarity

Genes annotated directly (4):
- Magt1 (magnesium transporter 1): involved in, IBA
- Slc41a1 (solute carrier family 41 member 1): involved in, ISS; ISO
- Trpm6 (transient receptor potential cation channel, subfamily M, member 6): involved in, IEA; ISO
- Trpm7 (transient receptor potential cation channel, subfamily M, member 7): involved in, ISO

Genes annotated directly: involved in, IEA (12):
- Nipal1 (NIPA-like domain containing 1)
- Nipal3 (NIPA-like domain containing 3)
- Nipa2 (NIPA magnesium transporter 2)
- Nipal2 (NIPA-like domain containing 2)
- Slc11a1 (solute carrier family 11 member 1)
- Zdhhc13 (zDHHC palmitoyltransferase 13)
- Mmgt1 (membrane magnesium transporter 1)
- Cnnm4 (cyclin and CBS domain divalent metal cation transport mediator 4)
- Mmgt2 (membrane magnesium transporter 2)
- Nipa1 (NIPA magnesium transporter 1)
- Cnnm2 (cyclin and CBS domain divalent metal cation transport mediator 2)
- Nipal4 (NIPA-like domain containing 4)

Further genes annotated to more specific terms (3):
Tmem94 Slc41a3 Mrs2

GO term: magnesium ion transmembrane transport
The directed movement of magnesium ion across a membrane.
Identifier: GO:1903830
Parent terms: is a magnesium ion transport; is a monoatomic cation transmembrane transport
Child terms with annotated genes: mitochondrial magnesium ion transmembrane transport (2); magnesium ion transport from cytosol to endoplasmic reticulum (1)
